negative regulation of leukocyte proliferation
Homo sapiens, Gene Ontology annotations

Any process that stops, prevents, or reduces the frequency, rate or extent of leukocyte proliferation.

Identifier: GO:0070664
Synonyms: down regulation of leukocyte proliferation; down-regulation of leukocyte proliferation; downregulation of leukocyte proliferation
Parent terms: is a negative regulation of cell population proliferation; is a regulation of leukocyte proliferation
Regulates: negatively regulates leukocyte proliferation
Child terms with annotated genes: negative regulation of mononuclear cell proliferation (67); negative regulation of mast cell proliferation (2); negative regulation of osteoclast proliferation (3); negative regulation of macrophage proliferation (1)
Aspect: biological process
Evidence codes: IEA electronic annotation; ISS sequence or structural similarity

Genes annotated directly (3):
- BTK (Bruton tyrosine kinase): involved in, IEA
- CCL8 (C-C motif chemokine ligand 8): involved in, IEA
- GSTP1 (glutathione S-transferase pi 1): involved in, ISS

Further genes annotated to more specific terms (73):
TNFAIP3, IHH, TMEM131L, IL10, SCRIB, LILRB4, DLG5, BMP4, RIPOR2, TYROBP, CRP, PHF7, TARM1, HAVCR2, LILRB2, SLC4A2, HLA-DRB1, LGALS9C, VSIR, BTLA, FOXJ1, CRTAM, LAPTM5, LYN, PTPN11,
BTN2A2, PRKAR1A, CDKN2A, GREM1, MIR181C, XCL1, CTLA4, TNFRSF14, CD274, PLA2G2F, RC3H1, FCGR2B, SDC4, ZBTB7B, GPNMB, TNFRSF21, MIR185, ATM, MNDA, GAL, FOXP3, ENPP3, PLA2G5, HLA-G, ARG2,
IL33, SPN, LGALS9, HLA-E, VTCN1, LGALS9B, SOX11, PLA2G2A, GLMN, LST1, TNFRSF13B, TWSG1, PDCD1LG2, CR1, PLA2G2D, GNRH1, CEBPB, CD300A, ARG1, IL4I1, VSIG4, LILRB1, PRNP
